UDP-glucose:glycoprotein glucosyltransferase activity
Gallus gallus, Gene Ontology annotations

Catalysis of the addition of UDP-glucose on to asparagine-linked (N-linked) oligosaccharides of the form Man7-9GlcNAc2 on incorrectly folded glycoproteins.

Identifier: GO:0003980
Synonyms: UGGT activity
Parent terms: is a UDP-glucosyltransferase activity
Aspect: molecular function
Evidence codes: IBA biological aspect of ancestor; IEA electronic annotation

Genes annotated directly (2):
- UGGT1 (UDP-glucose glycoprotein glucosyltransferase 1): enables, IEA; IBA
- UGGT2 (UDP-glucose glycoprotein glucosyltransferase 2): enables, IEA; IBA
